STOML2
Homo sapiens, miEAA, miRTarBase mature

microRNAs (7):
hsa-miR-1207-5p, hsa-miR-187-3p, hsa-miR-26b-5p, hsa-miR-31-5p, hsa-miR-320a-3p, hsa-miR-423-3p, hsa-miR-615-3p
